Organism: Xenopus tropicalis
Source: Gene Ontology annotations
Aspect: molecular function
Evidence codes: IBA biological aspect of ancestor; IEA electronic annotation

Genes annotated directly (3):
- pafah1b2 (platelet activating factor acetylhydrolase 1b catalytic subunit 2): enables, IEA; IBA
- pla2g7 (phospholipase A2 group VII): enables, IEA; IBA
- pafah2 (platelet-activating factor acetylhydrolase 2): enables, IEA; IBA

Genes annotated directly: enables, IEA (4):
pafah1b3 iah1 LOC116406709 LOC116410420

GO term: 1-alkyl-2-acetylglycerophosphocholine esterase activity
Catalysis of the reaction: a 1-O-alkyl-2-acetyl-sn-glycero-3-phosphocholine + H2O = 1-O-alkyl-sn-glycero-3-phosphocholine + acetate + H+.
Identifier: GO:0003847
Synonyms: 1-alkyl-2-acetyl-sn-glycero-3-phosphocholine acetohydrolase activity; 2-acetyl-1-alkylglycerophosphocholine esterase activity
Parent terms: is a carboxylic ester hydrolase activity
